regulation of B cell proliferation
Mus musculus, Gene Ontology annotations

Any process that modulates the frequency, rate or extent of B cell proliferation.

Identifier: GO:0030888
Synonyms: regulation of B lymphocyte proliferation; regulation of B-cell proliferation; regulation of B-lymphocyte proliferation
Parent terms: is a regulation of lymphocyte proliferation; is a regulation of B cell activation
Regulates: regulates B cell proliferation
Child terms with annotated genes: negative regulation of B cell proliferation (19); positive regulation of B cell proliferation (49)
Aspect: biological process
Evidence codes: IBA biological aspect of ancestor; IGI genetic interaction; IMP mutant phenotype; ISO sequence orthology

Genes annotated directly (5):
- Ahr (aryl-hydrocarbon receptor): involved in, ISO
- Cd22 (CD22 antigen): involved in, IGI with Siglecg (occurs in B-1 B cell; occurs in bone marrow; occurs in B-1 B cell; occurs in spleen; occurs in follicular B cell) PMID:20200274; IBA
- Ikzf3 (IKAROS family zinc finger 3): involved in, IMP PMID:9806640
- Mzb1 (marginal zone B and B1 cell-specific protein 1): involved in, IMP PMID:21093319
- Siglecg (sialic acid binding Ig-like lectin G): involved in, IGI with Cd22 (occurs in B-1 B cell; occurs in bone marrow; occurs in B-1 B cell; occurs in spleen; occurs in follicular B cell) PMID:20200274; IMP (occurs in B-1 B cell; occurs in spleen; occurs in B-1a B cell; occurs in peritoneal cavity) PMID:20200274

Further genes annotated to more specific terms (67):
Ada, Atad5, Atm, Bcl2, Bcl6, Bmi1, Btk, Btla, Card11, Casp3, Cd24a, Cd300a, Cd320, Cd38, Cd40, Cd40lg, Cd74, Cd81, Cdkn1a, Cdkn2a, Chrnb2, Clcf1, Ctla4, Ephb2, Fcgr2b,
Gpr183, Ighd, Ighm, Il10, Il13, Il2, Il21, Il4, Il5, Il7, Inpp5d, Irs2, Lyn, Mef2c, Mif, Nckap1l, Nfatc2, Pawr, Peli1, Pkn1, Prdm1, Prlr, Ptprc, Rc3h1, Sash3,
Slc39a10, Tcf3, Tfrc, Ticam1, Tirap, Tlr4, Tlr9, Tnfrsf13b, Tnfrsf13c, Tnfrsf21, Tnfrsf4, Tnfsf13, Tnfsf13b, Tnfsf4, Tyrobp, Vav3, Wnt3a
